MXI1 CH12.LX mm9
Mus musculus, Enrichr library ENCODE TF ChIP-seq 2015

Set type: target genes near binding peaks of a transcription factor in ChIP experiments
Resource: http://genome.ucsc.edu/ENCODE/downloads.html

Genes (1998):
1110038F14Rik, 1110059G10Rik, 1110065P20Rik, 1700001G17Rik, 1700003E16Rik, 1700016H13Rik, 1700025G04Rik, 1700028I16Rik, 1700030J22Rik, 1700030K09Rik, 1700105P06Rik, 1700113A16Rik, 1810014B01Rik, 1810044D09Rik, 1810055G02Rik, 2300009A05Rik, 2310001K24Rik, 2310011J03Rik, 2310022A10Rik, 2310033P09Rik, 2310034G01Rik, 2310057M21Rik, 2310061I04Rik, 2610306M01Rik, 2610318N02Rik,
2810001G20Rik, 2810002D19Rik, 2810408M09RIK, 2900026A02Rik, 2900041M22Rik, 2900076A07Rik, 2900097C17RIK, 3110056K07Rik, 4632427E13Rik, 4732416N19Rik, 4921536K21Rik, 4930412C18Rik, 4930453N24Rik, 4930465K10Rik, 4930473A02Rik, 4930502E09Rik, 4930506C21Rik, 4930556M19Rik, 4930558J18Rik, 4930563E22Rik, 4931403E22Rik, 4932412D23Rik, 4933405D12Rik, 4933408J17Rik, 4933417D19Rik,
4933432I03Rik, 5730409E04Rik, 5730455P16Rik, 5830428M24Rik, 6330418K02Rik, 6430550D23Rik, 6820431F20Rik, 9330175E14Rik, 9430038I01Rik, A430093F15Rik, A630019I02Rik, A630066F11Rik, AA987161, Aaas, Aagab, Aak1, Aamp, Abca8b, Abcb4, Abcb8, Abcc5, Abcd4, Abcf2, Abtb3, Acaa2,
Acads, Acd, Acot13, Acox1, Acsf2, Acsf3, Acss2, Actl6b, Actr3b, Actr6, Ada, Adam15, Adam2, Adamtsl5, Adck1, Adgra2, Adgrg5, Adipor1, Adk, Ado, Adora2b, Afg2a, Ago3, AI316807, AI467606,
AI597479, AI836003, AI846148, AI987944, Aifm1, Aifm2, Aimp2, Airim, Akap10, Akap12, Akip1, Aldh2, Aldh4a1, Alg11, Alg14, Alg6, Alkbh3, Alyref, Alyref2, Alyreffm1, Amer3, Anapc13, Anapc16, Anapc5, Ankhd1,
Ankib1, Ankle2, Ankrd13d, Ankrd26, Ankrd27, Ankrd42, Ankrd52, Anks3, Ankzf1, Ano10, Antkmt, Antxr2, Anxa11, Anxa3, Anxa5, Ap1m1, Ap1s2, Ap2a2, Ap3s2, Ap4e1, Ap5b1, Ap5z1, Apaf1, Apba1, Apba3,
Apbb3, Apeh, Apex2, Apip, Apobec1, Apoo, Apoo-ps, Araf, Arel1, Arfgap3, Arfgef1, Arfgef3, Arhgap1, Arhgap9, Arl1, Arl16, Arl2, Arl4d, Arl6ip5, Arl8b, Armc1, Armc9, Armcx4, Armcx5, Armh1,
Arnt, Arrb1, Arrdc1, Arsk, Arv1, Asap3, Asb15, Ascl4, Asf1b, Asrgl1, Aste1, Asxl2, Atf5, Atf7, Atg10, Atg14, Atm, Atp11b, Atp5me, Atp5mg, Atp5mj, Atp5mk, Atp6ap1, Atp6v0a2, Atp6v0c,
Atp6v0c-ps2, Atp6v1e1, Atpsckmt, Atraid, Atrip, Rad54l, Atxn2, AU040320, Aurka, AV051173, AW209491, AW549877, AY074887, B230119M05Rik, B3galt4, B3gat3, B3gnt7, B4galnt1, B9d1, Bambi, Bambi-ps1, Banf1, Bbs1, Bbs4, Bbs5,
Bbs7, BC002163, BC003331, BC003965, BC017158, BC026585, BC029214, BC037034, BC051628, BC052040, BC056474, BC090627, BC100451, Bcl6b, Bcl9, Bcorl1, Bhlha15, Bicd2, Bin2, Bltp3b, Blvrb, Bmp1, Bms1, Bnip3, Borcs8,
Bpi, Brap, Brat1, Brca2, Brcc3, Brd8, Brf1, Brf2, Brms1l, Brwd1, Bst2, Btd, Bud13, Bzw1, C1galt1, C1galt1c1, C2cd3, C2cd4c, C330013E15Rik, Caap1, Cabin1, Cables2, Cald1, Calr, Calr3,
Camk2a, Camkk2, Camkmt, Cand2, Cant1, Capn5, Card19, Carinh, Carm1, Carmil3, Cars2, Casp8ap2, Cass4, Castor1, Castor2, Cbfa2t2, Cbs, Cc2d1a, Ccdc107, Ccdc124, Ccdc127, Ccdc134, Ccdc171, Ccdc191, Ccdc22,
Ccdc39, Ccdc40, Ccdc43, Ccdc50, Ccdc57, Ccdc59, Ccdc61, Ccdc62, Ccdc66, Ccdc69, Ccdc74a, Ccdc88a, Ccnc, Ccne1, Ccng1, Ccno, Ccnq, Ccnt2, Ccp110, Ccpg1, Ccrl2, Cct6b, Ccz1, Cd2, Cd320,
Cd37, Cd68, Cd99l2, Cdadc1, Cdc14a, Cdc20, Cdc42bpb, Cdc50a, Cdca7l, Cdca8, Cdip1, Cdk10, Cdk14, Cdk2, Cdk20, Cdk5r1, Cdk5rap2, Cdkn1a, Cdkn2aip, Cdr2, Ceacam1, Cebpb, Cebpz, Cecr2, Cenatac,
Cenpi, Cep120, Cep128, Cep19, Cep295, Cep41, Cep83, Cept1, Cert1, Cetn2, Cfap119, Cfap144, Cfap299, Cfap300, Cfap36, Cfap43, Cfap44, Cfap65, Cfap69, Cfap91, Cfdp1, Cgn, Chaf1b, Chchd2l2, Chchd3,
Chchd5, Chek1, Chfr, Chkb, Chmp1a, Chmp6, Chpf2, Chpt1, Chst10, Ciao3, Cibar2, Cic, Cisd1, Clcn7, Clec2i, Clec2m, Clhc1, Clip2, Clk2, Clns1a, Clpp, Clptm1, Clta, Cltc, Clybl,
Cmtm3, Cmtm6, Cnksr3, Cnn3, Cnnm2, Cnot4, Cnot9, Cnppd1, Cntnap1, Coasy, Commd4, Commd5, Commd6, Copg1, Copg2, Cops2, Cops6, Cops7b, Cops8, Cops9, Coq10b, Coq9, Cotl1, Cox10, Cox15,
Cox20, Cox4i1, Cox7a1, Cox7a2, Cox7a2l, Cox8a, Cplx3, Cpm, Cpsf2, Cpt2, Creb5, Creg1, Crnkl1, Crtc1, Cry1, Cryzl1, Csgalnact1, Cstf2, Ctdspl2, Ctsd, Cuedc1, Cutc, Cwc25, Cxxc1, Cyb5r4,
Cyp20a1, Cyp2u1, Cyp4f16, Cyren, Cyria, Cystm1, Cyth2, D030047H15Rik, D030056L22Rik, D130017N08Rik, Dad1, Dag1, Dapk3, Dazap1, Dbt, Dcaf5, Dcaf7, Dclre1b, Dcp1a, Dctn5, Dctpp1, Dcxr, Ddhd2, Ddx27, Ddx47,
Ddx49, Ddx5, Ddx50, Ddx51, Ddx54, Ddx56, Dele1, Dennd1b, Denr, Depdc5, Depdc7, Dgki, Dhdds, Dhdh, Dhrs13, Dhrs7, Dhx35, Diablo, Diaph3, Dicer1, Dio1, Dis3, Disp2, Dixdc1, Dlat,
Dlg1, Dlgap3, Dlk2, Dll4, Dmac2l, Dmxl1, Dnaaf9, Dnai2, Dnaja4, Dnajb12, Dnajc11, Dnajc16, Dnajc17, Dnajc19, Dnajc8, Dnal1, Dnase2a, Dnm2, Dnttip1, Dock8, Dok3, Dpcd, Dpf2, Dpm3, Dpp7,
Dram2, Drc11, Drc2, Drosha, Dsn1, Dtx1, Dtx3l, Dubr, Dus1l, Dusp1, Dusp23, Dusp8, Dxo, Dync1i2, Dync2i1, Dyrk3, E130215H24Rik, E130308A19Rik, Ebi3, Ebpl, Echs1, Ecsit, Ect2l, Eda, Edaradd,
Edc4, Edem3, Edrf1, Eef1a1, Eef1akmt1, Eef1akmt2, Efhb, Efr3b, Eftud2, Ehd2, Eid1, Eif2b4, Eif2s1, Eif3g, Eif4g3, Elmo2, Elovl3, Elp6, Emc10, Emc3, Emc4, Eme1, Eml6, Emsy, Endov,
Engase, Entr1, Hlf, Epg5, Ephb4, Eps15l1, Eral1, Erap1, Ercc1, Ercc6l, Ercc6l2, Ergic2, Erh, Eri3, Esd, Ess2, Esyt2, Etohd2, Etv4, Ewsr1, Exoc4, Exosc5, Exosc8, F11r, Fads1,
Faf1, Fahd1, Fahd2a, Fam114a2, Fam120b, Fam161b, Fam167a, Fam171a1, Fam171b, Fam199x, Fam219a, Fam227a, Fam229b, Fam72a, Fam76a, Fanca, Fancd2, Fancg, Fastkd3, Fau, Fbrsl1, Fbxl12os, Fbxl18, Fbxl6, Fbxo10,
Fbxo11, Fbxo25, Fbxo28, Fbxo31, Fbxo33, Fbxo4, Fbxo44, Fbxo48, Fbxw11, Fbxw2, Fchsd1, Fdft1, Fgfrl1, Fhod3, Fig4, Fignl1, Fis1, Fkbp1b, Flcn, Flicr, Flvcr2, Flywch1, Fnbp1, Fndc3c1, Focad,
Fos, Fosl1, Foxa3, Foxq1, Foxred2, Frmd8, Frs3, Fscn1, Fsd1l, Fto, Ftsj3, Fubp1, Fundc2, Fuz, Fxr2, Fyttd1, Fzr1, Gabpb2, Gabrd, Gadd45g, Gak, Galc, Gamt, Garin5a, Gas2l1,
Gatd1, Gatd3a, Gba1, Gbf1, Gbp2, Gca, Gcc1, Gdpd1, Gfm2, Gfus, Gga1, Gga3, Ggct, Ggt7, Ghitm, Ghr, Gimap7, Gipc1, Glb1l, Gle1, Glmn, Glod4, Glrx5, Gm10033, Cycs,
Gm10785, Gm12191, Gm12359, Gm14023, Gm15706, Gm16023, Gm16062, Gm2011, Gm20756, Gm3336, Gm4890, Gm5134, Gm6277, Gm6787, Gm7367, Gmds, Gmppb, Gmpr2, Gna11, Gnasas1, Gnl3l, Gnptg, Golga1, Golga2, Gopc,
Gorab, Gosr2, Gpank1, Gpat3, Gpatch11, Gpatch2, Gpatch8, Gpbar1, Gphn, Gphr, Gpkow, Gpn2, Gpr146, Gpr162, Gpr171, Gprasp1, Gpt2, Gramd1b, Grhl1, Gsdmd, Gstcd, Gstp1, Gtf2a1, Gtf2a1l, Gtf2h3,
Gtf3c3, Gtpbp1, Gzf1, H2-Q4, H2ac12, H2ac20, H2ac25, H2ac8, H2az2, H2bc18, H4c14, Habp4, Hacd3, Hadhb, Hars1, Hars2, Hat1, Haus2, Haus4, Hcfc1r1, Hdac11, Hdac5, Hdhd3, Hdlbp, Heatr5a,
Hectd1, Helb, Helz2, Hgsnat, Hibadh, Hid1, Hif1an, Hinfp, Hirip3, Hivep2, Hmbox1, Hmgn2, Hmgxb3, Hmmr, Hnrnpdl, Homez, Hook3, Hoxa13, Hpdl, Hpf1, Hpgds, Hps4, Hsd17b7, Hspa4l, Htt,
Hydin, Hyls1, Hyou1, Icam1, Icmt, Ids, Idua, Ier2, Ier3ip1, Iffo1, Ifi211, Ifit1bl2, Ifnar1, Ift122, Ift172, Ift22, Ift25, Ift38, Ift46, Ift56, Ift70b, Igbp1, Il4ra, Il6ra, Ilf2,
Immp1l, Impdh2, Inka1, Ino80b, Ino80c, Insig1, Ints1, Ints13, Ints14, Ints2, Ipo5, Iqcc, Irak1bp1, Ireb2, Irf6, Irf8, Isg20l2, Isoc2a, Isoc2b, Isyna1, Itfg1, Itgb3, Itpa, Itpka, Itpripl1,
Jak2, Jak3, Jakmip2, Jazf1, Jdp2, Jmjd4, Jmjd6, Jmjd7, Josd2, Jpx, Kat7, Katnal2, Kbtbd8, Kcnab3, Elk1, Kcnk10, Kcnk6, Kctd21, Kctd3, Kctd7, Kdelr3, Khdrbs1, Kif17, Kif19a, Kif1c,
Kif20b, Kif22, Kif24, Kif2a, Kif2c, Kifbp, Kifc5b, Kiss1r, Klf4, Klhdc4, Klhl18, Klhl36, Klk8, Kmt5c, Kpnb1, Krit1, Kyat1, Kyat3, L1cam, Lamp2, Lamtor3, Lancl1, Ldlrap1, Lekr1, Leng9,
Liat1, Lims2, Lin37, Tgs1, Lins1, Lix1l, Llgl1, Lmbrd1, Lmnb2, Lmtk3, Lpar2, Lpp, Lrba, Lrfn4, Lrif1, Lrp11, Lrrc14, Lrrc23, Lrrc27, Lrrc34, Lrrc46, Lrrc51, Lrrc56, Lrwd1, Lsm1,
Lsm14b, Lsm2, Lss, Ltn1, Lynx1, Lypla2, Lysmd4, Lztfl1, Lztr1, Lzts3, M6pr, Mad2l2, Madcam1, Maea, Magi3, Magoh, Magt1, Maip1, Mall, Malt1, Man2b2, Man2c1, Manbal, Map2k2, Map2k3os,
Map2k6, Map2k7, Map3k10, Map3k3, Map3k4, Map3k5, Map3k7, Mapk11, Mapk3, Marchf8, Marcksl1, Marf1, Mastl, Matcap2, Mau2, Mboat2, Lpcat4, Mboat7, Mcoln1, Mcrip1, Mcub, Mdh1, Mdh2, Med12, Med14, Med17,
Med18, Med23, Med25, Med26, Med9, Mef2a, Memo1, Men1, Mettl1, Mettl15, Mettl18, Mettl2, Mettl25, Mfap3, Mfn2, Mfsd1, Mfsd6, Micu1, Micu2, Micu3, Mief1, Mier1, Miip, Milr1, Mims2,
Mir1953, Mir2861, Mir3960, Mir5122, Mir9-2, Mis12, Mis18a, Miso1, Mlkl, Mllt1, Mlx, Mlxip, Mlycd, Mmgt1, Mmgt2, Mmp11, Mmut, Mnat1, Mns1, Mob1b, Mob2, Mocs2, Mok, Mon1b, Mon2,
Mospd3, Mpc1, Mpv17, Mpv17l2, Mrm2, Mrpl12, Mrpl14, Mrpl16, Mrpl21, Mrpl27, Mrpl34, Mrpl37, Mrpl43, Mrpl46, Mrpl48, Mrpl53, Mrpl58, Mrpl9, Mrps10, Mrps11, Mrps12, Mrps14, Mrps17, Mrps18a, Mrps2,
Mrps25, Mrps26, Mrps27, Mrps30, Mrps28, Mrrf, Mrtfa, Msantd2, Msh2, Msto1, Mt1, Mta2, Mtbp, Mterf4, Mtfr2, Mtif2, Mtmr10, Mtmr12, Mtor, Mvb12a, Mvk, Mx2, Mxd4, Mycbp, Myl12b,
Myo1d, Myo1f, Myo9b, Myzap, Mzt1, Naa30, Naa38, Naa50, Nabp2, Naga, Nagk, Naglu, Napsa, Nat10, Naxd, Nbeal1, Nbeal2, Ncapg, Nckap1, Ncoa4, Ndor1, Ndrg1, Ndufa1, Ndufa10, Ndufa13,
Ndufa3, Ndufaf1, Ndufaf7, Ndufaf8, Ndufb6, Ndufc1, Ndufs2, Ndufs3, Ndufs5, Nedd4l, Nek1, Nelfe, Neurl1a, Neurl2, Neurl4, Nfatc2ip, Nfe2l3, Nfkbib, Nfs1, Nfya, Ngdn, Nid2, Nip7, Nipal1, Nkap,
Nkapl, Nkiras2, Nme6, Noazfp, Nol10, Nol7, Nol8, Nopchap1, Nos2, Nphp1, Nprl2, Nr1h2, Tec, Nr6a1, Nrbf2, Nrdc, Nrde2, Nrg4, Nrgn, Nsa2, Nsrp1, Nsun3, Nsun5, Nt5m, Ntan1,
Ntaq1, Ntf5, Nthl1, Ntmt1, Nubpl, Nucb1, Nucb2, Nudt1, Nudt8, Nufip1, Nup155, Nup160, Nup37, Nup98, Nxph3, Oas1b, Oaz1, Oaz1-ps, Ocel1, Oga, Ogdhl, Ogfod1, Ogfr, Oip5os1, Ola1,
Olfml2a, Opa1, Orc4, Orc6, Osbpl6, Oser1, Osm, Otud4, Otud7b, Otulinl, P3h1, P4ha2, P4htm, Pacs1, Pacs2, Paf1, Palb2, Paqr7, Pard6a, Pard6b, Pard6g, Parp11, Patl1, Pcbp4, Pcca,
Pced1b, Pcgf3, Pcid2, Pcif1, Pcnx4, Pcsk7, Pdap1, Pdcl3, Pdf, Pdp2, Pdxk, Pdxk-ps, Pea15a, Pebp1, Pef1, Per1, Per2, Per3, Pes1, Pex11a, Pex3, Pex6, Pfdn1, Pfdn2, Pgap2,
Pgap6, Pgbd1, Pgghg, Pggt1b, Pgls, Pgrmc1, Phf1, Phka1, Phka2, Phkb, Phospho2, Phtf1, Pi4kb, Pick1, Pierce1, Pigq, Pigv, Pigx, Pik3c2a, Pik3cb, Pik3cg, Pik3r2, Pik3r4, Pin4, Pip4p1,
Pip4p2, Pisd, Pkd2l2, Pkmyt1, Pkn1, Pknox1, Pkp2, Pla2g15, Pla2g2c, Pla2g4a, Plcl1, Plekha8, Plekhh2, Plekhm3, Plin2, Plin3, Plk1, Plod1, Plrg1, Pmpca, Pms1, Pnn, Pno1, Poc1a, Pofut2,
Pola2, Polb, Pold2, Pole3, Pole4, Polh, Poll, Polr1a, Polr1g, Polr1has, Polr2e, Polr2f, Polr2g, Polr2j, Pop7, Ppat, Ppcdc, Ppdpf, Ppfia1, Ppfibp1, Ppib, Ppig, Ppil1, Ppil2, Ppil3,
Ppil4, Ppil6, Ppm1k, Ppp1r15b, Ppp4r3b, Ppwd1, Pqbp1, Pradc1, Prcp, Prdx6, Prelid1, Prelid2, Prelid3a, Prelid3b, Prim2, Primpol, Prkab2, Prkacb, Pkd1, Prkra, Prmt2, Prmt5, Prnp, Proser1, Proser2,
Prpf31, Prpf4, Prr12, Prr3, Prrc2a, Prss41, Psen1, Psenen, Psma2, Psmb2, Psmb7, Psmc4, Psmc6, Psmd2, Psmd4, Psmd6, Psme1, Psme3, Psmg1, Psmg2, Ptcd1, Ptch1, Ptdss2, Tep1, Ptges2,
Ptk2, Ptpn6, Ptprn2, Ptrh1, Ptrhd1, Puf60, Pus7l, Pwp2, Pwwp2b, Pxn, Pxylp1, Qdpr, R3hdm4, Rab10os, Rab18, Rab1b, Rab27a, Rab31, Rab36, Rab39a, Rab3a, Rab3d, Rab3il1, Rab5b, Rab5if,
Rad50, Rad51c, Rad54b, Ralb, Ralgapa2, Ramacl, Ramp2, Ranbp2, Ranbp6, Rapgefl1, Rasgef1b, Rasgrp2, Rasl11b, Rasl12, Rbfa, Rbm22, Rbm28, Rbm33, Rbm4, Rbm41, Rbm42, Rbm8a, Rbsn, Rbx1, Reck,
Recql, Reep2, Reep6, Rela, Relch, Renbp, Repin1, Reps2, Rere, Retreg3, Rev3l, Rexo1, Rexo4, Rflnb, Rfx1, Rfx3, Rgcc, Rgs10, Rgs12, Rgs14, Rgs2, Rgs9, Rhebl1, Rhno1, Rhog,
Rhoq, Rhov, Rin3, Ring1, Rmi2, Rmnd5b, Rnaseh2b, Rnd1, Rnf113a2, Rnf126, Rnf13, Rnf181, Rnf20, Rnf25, Rnf34, Rnf44, Rnh1, Rnps1, Rock1, Romo1, Rp2, Rpap1, Rpl10, Rpl13, Rpl22l1,
Rpl23a, Rpl29, Rpl30, Rpl32, Rpl4, Rplp2, Rpph1, Rprd1a, Rps13, Rps2, Rps27a, Rps5, Rps6, Rps6ka4, Rps6ka5, Rps9, Rrs1, Rsl1d1, Rsph3b, Rsph9, Rtkn2, Rtl8c, Rufy1, Rundc3a, Runx3,
Rwdd2a, Rwdd2b, Samsn1, Sap30bp, Sarm1, Saxo4, Saxo6, Saysd1, Sbno2, Scaf1, Scaf11, Scaf8, Scfd1, Scg2, Sco2, Sdf2, Sdha, Sdhc, Sdhd, Sdr39u1, Sec11a, Sec22b, Sec22c, Sec24b, Selenok,
Senp2, Senp3, Senp8, Serac1, Serf2, Serhl, Serpinb6a, Serpine2, Sertad3, Sesn2, Sf3a3, Sf3b2, Sf3b5, Sft2d1, Sfxn3, Sfxn4, Sgo1, Sgsh, Sgtb, Sh2d5, Sh3bp5l, Sharpin, Shcbp1l, Shisa5, Shpk,
Siah1a, Siah2, Siral2, Sirt1, Sit1, Skic3, Skida1, Sla2, Slain2, Slamf9, Slc10a3, Slc12a9, Slc17a5, Rfc1, Slc19a3, Slc20a1, Slc25a14, Slc25a28, Slc25a32, Slc25a44, Slc25a51, Slc26a11, Slc26a2, Slc2a8, Slc30a1,
Slc35a2, Slc35c1, Slc35d1, Slc35d2, Slc35f6, Slc38a12, Slc41a2, Slc41a3, Slc45a3, Slc4a1ap, Slc66a3, Slc6a4, Slc7a6, Slc7a6os, Slc9a1, Slc9b2, Slf1, Slf2, Slfn9, Smarcad1, Smarcd1, Smg8, Smim12, Smim8, Smkr1-ps,
Smox, Smpd1, Smug1, Snap23, Snap47, Snapin, Snhg9, Snora64, Snord43, Snord52, Snord55, Snord58b, Snrnp48, Snrpc, Snrpg, Snx14, Snx18, Snx24, Snx33, Snx4, Snx9, Acat2, Socs2, Sorcs2, Sord,
Sp4, Spag1, Spag5, Spata17, Spata2, Spata7, Spc25, Spdya, Specc1l, Spef1, Spout1, Sppl2b, Sprtn, Spsb1, Sptan1, Sptlc1, Srbd1, Srek1ip1, Srp19, Srrm1, Srsf9, Ssbp1, Ssbp3, Ssna1, Ssx2ip,
St3gal3, St3gal5, Stam, Stam2, Stat2, Stat6, Stil, Stip1, Stk25, Stom, Stox1, STRA13, Stradb, Strip2, Stub1, Stx12, Stx16, Stx18, Stx1a, Stxbp1, Stxbp5, Stxbp5l, Suclg1, Suco, Sugp1,
Sumf1, Sun1, Supt6, Surf1, Surf6, Suv39h2, Syne2, Synj2, Synj2bp, Synrg, Sypl1, T2, Tacc3, Taco1, Tada2b, Taf10, Taf15, Taf8, Tagap1, Tanc2, Tapbpl, Tapt1, Tars3, Tbc1d12, Tbc1d16,
Tbc1d22b, Tbc1d2b, Tbck, Tc2n, Tcam1, Tceanc, Tcf19, Tcn2, Tcp1, Tcp11l2, Tctn1, Tecpr2, Tefm, Tent5c, Tert, Tesk2, Tfcp2, Tfcp2l1, Tfdp2, Tfpt, Thoc1, Thoc3, Thra, Thsd1, Timcc,
Timm10b, Timm21, Timm22, Timm29, Timm8b, Timm9, Tma7, Tmc8, Tmcc1, Tmco4, Tmed10, Tmed5, Tmem101, Tmem107, Tmem120b, Tmem128, Tmem131, Tmem143, Tmem14c, Tmem164, Tmem167, Tmem192, Tmem203, Tmem208, Tmem214,
Tmem218, Tmem220, Tmem223, Tmem230, Tmem237, Tmem268, Tmem35b, Tmem41b, Tmem45a, Tmem50a, Tmem63a, Tmem65, Tmem86a, Tmem9, Tmem9b, Tmf1, Tmub1, Tmx2, Tmx4, Tnfaip8l1, Tnfrsf11a, Tnfrsf12a, Tnfrsf14, Tnfrsf23, Tnfsf13b,
Tnfsf15, Tnks2, Tnpo3, Tnrc6b, Tnrc6c, Toe1, Tom1l2, Tomm22, Tomm40l, Tomm6, Tomm7, Tonsl, Top1mt, Tpcn1, Tpgs2, Tph2, Tpp2, Tpt1, Traf2, Traip, Trak2, Tram2, Trap1, Trappc4, Trappc6a,
Trim11, Trim46, Trim68, Triobp, Trmt10b, Trmt2a, Trmt44, Trmt5, Trmt6, Trmu, Trp53bp1, Trp53bp2, Trp53inp1, Tsacc, Tsg101, Tspan14, Tspan2os, Tspan6, Tspyl1, Tspyl2, Tspyl3, Tsr3, Ttk, Ttc1, Ttc14,
Ttc17, Ttc19, Ttc27, Ttc4, Ttc7b, Ttll1, Ttll13, Ttll7, Ttll9, Ttyh3, Tubb2b, Tubb4b, Tulp4, Tut1, Tvp23b, Txn2, U2surp, Uap1l1, Ubac2, Ubash3b, Ube2b, Ube2c, Ube2n, Ube2t, Ube2v1,
Ube2v2, Ubtd1, Ubxn1, Ubxn10, Uevld, Ufm1, Ugdh, Umad1, Upf1, Uqcc6, Uqcrb, Usp18, Usp21, Usp3, Usp30, Usp4, Usp46, Usp48, Usp5, Usp8, Uspl1, Uxs1, Uxt, Vamp4, Vcl,
Vdac1, Vim, Vma22, Vpreb3, Vps13b, Vps18, Vps26a, Vps26b, Vps26c, Vps28, Vps29, Vps35, Vps37a, Vps37b, Vps4b, Vps53, Vps9d1, Was, Washc1, Wdfy1, Wdfy4, Wdr19, Wdr20, Wdr3, Wdr31,
Wdr54, Wdr59, Wdr5b, Wdr62, Wdr7, Wdr70, Wdr73, Wdr74, Whr1, Wiz, Wnt10a, Wnt11, Wrap73, Wrnip1, Wwp1, Xpc, Xrcc4, Xrcc6, Yae1d1, Yars1, Yipf2, Yipf4, Ykt6, Ylpm1, Ypel4,
Yrdc, Ywhab, Ywhag, Ywhaq, Zbtb12, Zbtb26, Zbtb44, Zbtb48, Zbtb7a, Zbtb9, Zc3h14, Zcchc10, Zcchc18, Zdhhc2, Zfp1005, Zfp120, Zfp133-ps, Zfp142, Zfp160, Zfp174, Zfp184, Zfp189, Zfp213, Zfp24, Zfp260,
Zfp263, Zfp276, Zfp316, Zfp322a, Zfp341, Zfp362, Zfp365, Zfp382, Zfp383, Zfp389, Zfp39, Zfp40, Zfp407, Zfp455, Zfp456, Zfp458, Zfp472, Zfp51, Zfp511, Zfp512, Zfp566, Zfp574, Zfp580, Zfp597, Zfp598,
Zfp607b, Zfp623, Zfp647, Zfp661, Zfp688, Zfp689, Zfp729a, Zfp738, Zfp746, Zfp747, Zfp747l1, Zfp748, Zfp771, Zfp780b, Zfp788, Zfp800, Zfp809, Zfp811, Zfp830, Zfp85, Zfp850, Zfp87, Zfp870, Zfp871, Zfp873,
Zfp874a, Zfp92, Zfp930, Zfp939, Zfp94, Zfp946, Zfp963, Zfp971, Zfyve1, Zfyve16, Zfyve21, Zkscan6, Zmym2, Znhit3, Znrd2, Znrf3, Zpbp, Zpr1, Sp2, Zswim3, Zswim7, Zup1
